# Decreased CSF 5-methyltetrahydrofolate concentration

Organism: Homo sapiens
Source: Human Phenotype Ontology gene annotations

A reduced concentration of 5-methyltetrahydrofolate(2-) in the cerebrospinal fluid (CSF). 5-methyltetrahydrofolate is the active folate metabolite.

Genes with this phenotype in their diseases (4):
- DHFR (dihydrofolate reductase): constitutional megaloblastic anemia with severe neurologic disease (OMIM:613839, 2/2)
- PNPLA8 (patatin like domain 8, phospholipase A2): mitochondrial myopathy-lactic acidosis-deafness syndrome (OMIM:251950, 1/1)
- RNU4-2 (RNA, U4 small nuclear 2): neurodevelopmental disorder with hypotonia, brain anomalies, distinctive facies, and absent language (OMIM:620851, 2/49)
- SPTBN1 (spectrin beta, non-erythrocytic 1): developmental delay, impaired speech, and behavioral abnormalities (OMIM:619475, 1/29)

Identifier: HP:0012446
Synonyms: Low CSF 5-methyltetrahydrofolate; Reduced CSF 5-methyltetrahydrofolate concentration
Parent terms: is a Abnormal CSF folate concentration
